Organism: Saccharomyces cerevisiae S288C
Source: Gene Ontology annotations
Aspect: biological process
Evidence codes: IEA electronic annotation; IMP mutant phenotype; NAS non-traceable author statement

Genes annotated directly (5):
- CDC28 (cyclin-dependent serine/threonine-protein kinase CDC28): involved in, IMP PMID:9891070; IEA
- DIG1 (Dig1p): involved in, NAS PMID:16782869
- KSP1 (putative serine/threonine protein kinase KSP1): involved in, IMP PMID:18417610
- STE12 (homeodomain family transcription factor STE12): involved in, NAS PMID:16782869
- TEC1 (Tec1p): involved in, NAS PMID:16782869

Complexes and other annotated entities (1):
- Tec1/Ste12/Dig1 transcription regulation complex: involved in, NAS PMID:16782869

Further genes annotated to more specific terms (47):
ASH1 CDC42 DIG2 ECM22 FKH1 FKH2 FLO8 GAL11 GAL83 IME4 KAP123 KAR4 MEP2 MIG1 MIG2 MKS1 MSN1 MSS11 MUM2 NFG1 NRG1 NRG2 OPY2 PHD1 PHO23
RAS2 RGA1 RME1 RXT2 SAK1 SAP30 SDS3 SFG1 SFL1 SIP4 SLZ1 SNF1 SNF2 SNF4 SNF5 SSN3 SUT1 SUT2 UBA4 UPC2 VIR1 YTA7

GO term: regulation of filamentous growth
Any process that modulates the frequency, rate or extent of the process in which a multicellular organism or a group of unicellular organisms grow in a threadlike, filamentous shape.
Identifier: GO:0010570
Parent terms: is a regulation of growth
Regulates: regulates filamentous growth
Child terms with annotated genes: negative regulation of filamentous growth (17); positive regulation of filamentous growth (25); regulation of filamentous growth of a population of unicellular organisms (47)
